Organism: Homo sapiens
Source: DGIdb

Targets (7):
- FGFR1 (fibroblast growth factor receptor 1): inhibitor; ChEMBL
- FGFR2 (fibroblast growth factor receptor 2): inhibitor; ChEMBL
- FGFR3 (fibroblast growth factor receptor 3): inhibitor; ChEMBL, TTD
- FGFR4 (fibroblast growth factor receptor 4): inhibitor; ChEMBL
- FLT1 (fms related receptor tyrosine kinase 1): inhibitor; ChEMBL
- FLT4 (fms related receptor tyrosine kinase 4): inhibitor; ChEMBL
- KDR (kinase insert domain receptor): inhibitor; ChEMBL

Compound: BRIVANIB ALANINATE
